# Alzheimer disease-amyloid secretase pathway

Organism: Rattus norvegicus
Source: PANTHER Pathway, Enrichment Map gene sets
Note: members projected from human orthologs

Genes (45):
Adam17, Apba1, Apba2, Apba3, Aph1b, App, Bace1, Bace2, Cacna1c, Cacna1d, Cacna1f, Cacnb1, Cacnb2, Kat5, Klc1, Klc2, Klc3, Klc4, Mapk1, Mapk10, Mapk11, Mapk12, Mapk13, Mapk14, Mapk15,
Mapk3, Mapk4, Mapk6, Mapk8, Mapk9, Ncstn, Pkn1, Pkn2, Prkca, Prkcb, Prkcd, Prkce, Prkcg, Prkch, Prkci, Prkcq, Prkcz, Psen1, Psen2, Psenen

Identifier: P00003
